Macular retinal edema
Homo sapiens, DisGeNET, all sources

UMLS: C0271051
Class: Disease or Syndrome

Score 0.3 or more (2):
VEGFA, NDP

Score 0.1 to 0.3 (4):
- PEX1 (peroxisomal biogenesis factor 1)
- NR2E3 (nuclear receptor subfamily 2 group E member 3)
- TREX1 (three prime repair exonuclease 1)
- PRPF31 (pre-mRNA processing factor 31)

Score below 0.1, mostly text-mined (30):
- IFNA2 (interferon alpha 2)
- IL6 (interleukin 6)
- IL10 (interleukin 10)
- APOE (apolipoprotein E)
- CALCR (calcitonin receptor)
- CALR (calreticulin)
- ETV5 (ETS variant transcription factor 5)
- FGF1 (fibroblast growth factor 1)
- FLT1 (fms related receptor tyrosine kinase 1)
- GSS (glutathione synthetase)
- IL1B (interleukin 1 beta)
- IL6R (interleukin 6 receptor)
- IRF5 (interferon regulatory factor 5)
- KDR (kinase insert domain receptor)
- NR3C2 (nuclear receptor subfamily 3 group C member 2)
- MMP9 (matrix metallopeptidase 9)
- NOS3 (nitric oxide synthase 3)
- PLXNA2 (plexin A2)
- CCL2 (C-C motif chemokine ligand 2)
- SLC6A8 (solute carrier family 6 member 8)
- SST (somatostatin)
- TYR (tyrosinase)
- WASF1 (WASP family member 1)
- SEMA3A (semaphorin 3A)
- MTMR11 (myotubularin related protein 11)
- ANGPTL4 (angiopoietin like 4)
- LUC7L3 (LUC7 like 3 pre-mRNA splicing factor)
- MFRP (membrane frizzled-related protein)
- AZIN2 (antizyme inhibitor 2)
- GADL1 (GAD like acidic amino acid decarboxylase 1)
